Organism: Macaca mulatta
Source: Gene Ontology annotations
Aspect: biological process
Evidence codes: IBA biological aspect of ancestor; IEA electronic annotation

Genes annotated directly (1):
- IL33R (interleukin 33 receptor): involved in, IBA; IEA

Genes annotated directly: involved in, IEA (7):
- IL1RAP (interleukin 1 receptor accessory protein)
- IL33 (interleukin 33)
- IRAK1 (interleukin 1 receptor associated kinase 1)
- IRAK4 (interleukin 1 receptor associated kinase 4)
- MAP3K7 (mitogen-activated protein kinase kinase kinase 7)
- MYD88 (MYD88 innate immune signal transduction adaptor)
- TRAF6 (TNF receptor associated factor 6)

GO term: interleukin-33-mediated signaling pathway
The series of molecular signals initiated by interleukin-33 binding to its receptor on the surface of a target cell, and ending with the regulation of a downstream cellular process, e.g. transcription.
Identifier: GO:0038172
Synonyms: IL-33-mediated signaling pathway; IL33 signaling pathway; interleukin-33-mediated signalling pathway
Parent terms: is a cytokine-mediated signaling pathway
